Compound: Oxiconazole nitrate
Species: Homo sapiens
Database: DSigDB
Evidence: PubChem bioassay activity

Targets (10):
- HSPB1 (heat shock protein family B (small) member 1): Ratio Potency (uM) 29.847 uM
- ESR1 (estrogen receptor 1): Potency 11.8832 uM; ER Potency (uM) 19.5704 uM
- AHR (aryl hydrocarbon receptor): AhR Potency (uM) 10.5909 uM
- CYP3A4 (cytochrome P450 family 3 subfamily A member 4): Potency 0.1995 uM
- UBE2N (ubiquitin conjugating enzyme E2 N)
- PPP1CA (protein phosphatase 1 catalytic subunit alpha)
- MDM4 (MDM4 regulator of p53)
- MDM2 (MDM2 proto-oncogene)
- AR (androgen receptor): AR Potency (uM) 26.6032 uM
- CYP19A1 (cytochrome P450 family 19 subfamily A member 1): Potency 2.6603 uM
